Organism: Caenorhabditis elegans
Source: WormEnrichr library Coexpression Predicted GO Biological Process 2018
Set type: genes predicted for the term from their co-expression with genes already linked to it

Genes (200):
vab-10 tln-1 spat-3 spc-1 scc-2 unc-71 sea-2 mep-1 gex-2 phkb-1 lam-2 hst-3.2 cdc-25.2 nhl-2 cpt-1 unc-26 unc-16 dpy-28 ldb-1 mtm-3 etr-1 unc-34 lrp-2 gei-4 unc-73
let-418 vps-11 unc-5 aat-3 lem-2 gpb-1 egl-27 dep-1 dgn-1 nsy-1 rho-1 sax-2 gck-4 lat-1 smc-4 ptp-3 chd-3 mel-28 cnt-2 wve-1 hecd-1 sur-2 daf-1 R09E10.5 arid-1
daf-19 dpy-27 hpo-11 atg-9 pat-3 myrf-2 sax-7 mel-11 apc-17 rbr-2 clr-1 col-99 cls-3 pkn-1 ama-1 madd-2 src-1 emb-5 lin-36 lgl-1 efn-4 syg-2 dpy-22 zyg-9 cand-1
tam-1 depd-5 hmp-1 unc-33 cdh-3 mig-10 ced-11 pha-4 cbp-1 jmjd-3.1 fzr-1 dlg-1 nurf-1 unc-53 unc-40 rbc-1 daf-2 lrch-1 vps-15 let-765 lin-13 fmi-1 zfh-2 syd-2 tbc-9
pole-1 jac-1 atm-1 dys-1 rga-4 grdn-1 clec-78 spt-5 daf-8 ebp-1 xrn-1 apa-2 ten-1 lam-1 sdc-3 cmtr-1 tub-2 unc-116 tol-1 spk-1 sma-1 ssl-1 tftc-1 toca-1 lit-1
snf-6 vav-1 trr-1 sel-2 magi-1 ttc-7 hbl-1 csk-1 sma-9 syg-1 hlb-1 lin-59 F14B4.1 crb-1 epi-1 zag-1 plx-1 vps-50 plx-2 mbk-2 egl-30 pqn-80 cdh-4 zoo-1 ebax-1
sor-1 sam-10 scc-3 ajm-1 eel-1 tbc-13 unc-84 vab-1 lrk-1 gex-3 lin-17 top-2 shn-1 set-26 tsg-101 cam-1 mab-20 set-16 F55F10.1 rpm-1 pop-1 sup-37 hmr-1 sfa-1 swsn-1
rin-1 prp-8 pac-1 sax-3 ddr-1 mrck-1 let-526 unc-70 sec-16A.2 let-711 pezo-1 unc-44 ani-1 sup-26 npp-3 wnk-1 kpc-1 snrp-200 zfp-1 coh-1 lin-38 egl-46 dhhc-8 elks-1 afd-1

Gene list: asymmetric neuroblast division (GO:0055059)
